Organism: Mus musculus
Source: PathWhiz, Enrichment Map gene sets
Note: members projected from human orthologs

Genes (15):
- Agl (amylo-1,6-glucosidase, 4-alpha-glucanotransferase)
- Amy2a5 (amylase 2a5)
- Gbe1 (1,4-alpha-glucan branching enzyme 1)
- Gck (glucokinase)
- Gpi1 (glucose-6-phosphate isomerase 1)
- Gusb (glucuronidase, beta)
- Gys2 (glycogen synthase 2)
- Hk2 (hexokinase 2)
- Mgam (maltase-glucoamylase)
- Pgm1 (phosphoglucomutase 1)
- Pgm2l1 (phosphoglucomutase 2-like 1)
- Pygl (liver glycogen phosphorylase)
- Sis (sucrase isomaltase)
- Ugdh (UDP-glucose dehydrogenase)
- Ugp2 (UDP-glucose pyrophosphorylase 2)

Pathway: Glycogen Synthetase Deficiency
Identifier: PW000528
